# Intrinsic component of the cytoplasmic side of the plasma membrane

Organism: Homo sapiens
Source: Enrichr library Jensen COMPARTMENTS
Set type: proteins located in a subcellular compartment
Resource: http://compartments.jensenlab.org/

Genes (14):
SPTB, NPHS2, RASA1, RASA4B, RASAL3, SYNGAP1, RASAL1, RASA2, SPTA1, DAB2IP, RASA3, MIEN1, RASA4, RASAL2
